striated muscle tissue development
Danio rerio, FishEnrichr library Phenotype GeneRIF Predicted zscore

Set type: genes predicted for the term from their co-expression with genes already linked to it

Genes (93):
- rbm24a (RNA binding motif protein 24a)
- itgb1a (integrin subunit beta 1a)
- fgfrl1a (fibroblast growth factor receptor like 1a)
- myo18ab (myosin XVIIIA b)
- mylk3 (myosin light chain kinase 3)
- myo1cb (myosin Ic, paralog b)
- vclb (vinculin b)
- bmp10 (bone morphogenetic protein 10)
- mvp (major vault protein)
- mustn1b (musculoskeletal, embryonic nuclear protein 1b)
- ppp2r3a (protein phosphatase 2, regulatory subunit B'', alpha)
- lamb1a (laminin subunit beta 1a)
- efnb2b (ephrin B2b)
- rpl36 (ribosomal protein L36)
- flncb (filamin C, gamma b (actin binding protein 280))
- gata6 (GATA binding protein 6)
- jam3b (junctional adhesion molecule 3b)
- akt2 (AKT serine/threonine kinase 2)
- styxl2 (serine/threonine/tyrosine interacting like 2)
- notch1b (notch receptor 1b)
- vdac2 (voltage-dependent anion channel 2)
- kcnh6a (potassium voltage-gated channel subfamily H member 6a)
- slit3 (slit homolog 3 (Drosophila))
- boc (BOC cell adhesion associated, oncogene regulated)
- msrb3 (methionine sulfoxide reductase B3)
- rock2a (rho-associated, coiled-coil containing protein kinase 2a)
- gata5 (GATA binding protein 5)
- cxcl12b (C-X-C motif chemokine ligand 12b)
- creb3l2 (cAMP responsive element binding protein 3 like 2)
- kank2 (KN motif and ankyrin repeat domains 2)
- tgfb2 (transforming growth factor, beta 2)
- net1 (neuroepithelial cell transforming 1)
- cemip2 (cell migration inducing hyaluronidase 2)
- tbx5a (T-box transcription factor 5a)
- fzd2 (frizzled class receptor 2)
- ism1 (isthmin 1)
- lrrc39 (leucine rich repeat containing 39)
- rnf207b (ring finger protein 207b)
- yap1 (Yes1 associated transcriptional regulator)
- nkx2-5 (NK2 homeobox 5)
- nppa (natriuretic peptide A)
- hspb7 (heat shock protein family B (small) member 7)
- vgll4b (vestigial-like family member 4b)
- alcama (activated leukocyte cell adhesion molecule a)
- tgfb3 (transforming growth factor, beta 3)
- lfng (LFNG O-fucosylpeptide 3-beta-N-acetylglucosaminyltransferase)
- gpib (glucose-6-phosphate isomerase b)
- foxc1a (forkhead box C1a)
- lama5 (laminin subunit alpha 5)
- foxc1b (forkhead box C1b)
- wls (Wnt ligand secretion mediator)
- mmp15b (matrix metallopeptidase 15b)
- gas6 (growth arrest specific 6)
- cdh2 (cadherin 2, type 1, N-cadherin (neuronal))
- dtnba (dystrobrevin, beta a)
- meis1b (Meis homeobox 1 b)
- smad1 (SMAD family member 1)
- mef2ca (myocyte enhancer factor 2ca)
- igf2bp1 (insulin like growth factor 2 mRNA binding protein 1)
- ybx1 (Y box binding protein 1)
- col18a1a (collagen type XVIII alpha 1 chain a)
- sulf1 (sulfatase 1)
- actc2 (actin, alpha, cardiac muscle 2)
- amotl2a (angiomotin like 2a)
- fgf3 (fibroblast growth factor 3)
- mcamb (melanoma cell adhesion molecule b)
- cdh5 (cadherin 5)
- popdc2 (popeye domain cAMP effector 2)
- krt8 (keratin 8)
- tnnt2a (troponin T type 2a (cardiac))
- angptl2b (angiopoietin like 2b)
- hspb11 (heat shock protein, alpha-crystallin-related, b11)
- wnt5b (wingless-type MMTV integration site family, member 5b)
- il6st (interleukin 6 cytokine family signal transduce)
- ephb4b (eph receptor B4b)
- zeb1b (zinc finger E-box binding homeobox 1b)
- unc45b (unc-45 myosin chaperone B)
- spry4 (sprouty homolog 4 (Drosophila))
- naca (nascent polypeptide associated complex subunit alpha)
- cav1 (caveolin 1)
- dusp6 (dual specificity phosphatase 6)
- cdon (cell adhesion associated, oncogene regulated)
- macf1a (microtubule actin crosslinking factor 1a)
- smyd1b (SET and MYND domain containing 1b)
- fbn3 (fibrillin 3)
- frem1b (Fras1 related extracellular matrix 1b)
- myo18aa (myosin XVIIIAa)
- cmlc1 (cardiac myosin light chain-1)
- trim63a (tripartite motif containing 63a)
- plod1a (procollagen-lysine, 2-oxoglutarate 5-dioxygenase 1a)
- myh10 (myosin, heavy chain 10, non-muscle)
- nppb (natriuretic peptide B)
- tbx20 (T-box transcription factor 20)
